Phenotype: vegetative growth: increased rate (sodium chloride)
Species: Saccharomyces cerevisiae S288C
Database: Saccharomyces Genome Database phenotype annotations
Parent terms: is a vegetative growth: increased rate

Genes whose perturbation gives this phenotype (13):
- YNCD0006W (tRNA-Ser): null, systematic mutation set PMID:24453985
- YNCG0003C (tRNA-His): null, systematic mutation set PMID:24453985
- YNCH0009C (tRNA-Phe): null, systematic mutation set PMID:24453985
- SUF20 (tRNA-Gly): null, systematic mutation set PMID:24453985
- YNCB0017C (tRNA-Cys): null, systematic mutation set PMID:24453985
- SUF5 (tRNA-Gly): null, systematic mutation set PMID:24453985
- YNCH0005W (tRNA-Gln): null, systematic mutation set PMID:24453985
- YNCN0011W (tRNA-Pro): null, systematic mutation set PMID:24453985
- YNCJ0002C (tRNA-Glu): null, systematic mutation set PMID:24453985
- YNCC0005W (tRNA-Asn): null, systematic mutation set PMID:24453985
- YNCD0026W (tRNA-Lys): null, systematic mutation set PMID:24453985
- SUF2 (tRNA-Pro): null, systematic mutation set PMID:24453985
- YNCN0004W (tRNA-Thr): null, systematic mutation set PMID:24453985
